Organism: Homo sapiens
Source: Biocyc, Enrichment Map gene sets

Genes (6):
- CYP19A1 (cytochrome P450 family 19 subfamily A member 1)
- CYP2A6 (cytochrome P450 family 2 subfamily A member 6)
- HSD17B1 (hydroxysteroid 17-beta dehydrogenase 1)
- HSD17B11 (hydroxysteroid 17-beta dehydrogenase 11)
- HSD17B3 (hydroxysteroid 17-beta dehydrogenase 3)
- HSD17B7 (hydroxysteroid 17-beta dehydrogenase 7)

Pathway: estradiol biosynthesis I (via estrone)
Identifier: PWY66-380
